LRRC38 (Homo sapiens): relations recorded in curated interaction databases

LRRC38 interacts with HSPB1 (BioGRID) [PMID 25277244].